Organism: Gallus gallus
Source: Gene Ontology annotations
Aspect: biological process
Evidence codes: IBA biological aspect of ancestor; IEA electronic annotation; ISS sequence or structural similarity

Genes annotated directly (5):
- FGF1: involved in, ISS; IBA
- FGF3: involved in, IBA; IEA
- FLRT3 (fibronectin leucine rich transmembrane protein 3): involved in, ISS; IEA
- RAB14 (RAB14, member RAS oncogene family): involved in, IEA; ISS
- TRIM71 (tripartite motif containing 71): involved in, ISS

Genes annotated directly: involved in, IBA (16):
- FGF9
- FGF23
- CHURC1 (churchill domain containing 1)
- FGF16
- FGF2
- SHCBP1 (SHC binding and spindle associated 1)
- FRS2
- FGF4
- FGF22
- FGF20
- KL (klotho)
- FGF8
- FRS3
- FGF10
- FGF6
- A0A8V0XH48

Genes annotated directly: involved in, IEA (7):
- FLRT1 (fibronectin leucine rich transmembrane protein 1)
- FLRT2 (fibronectin leucine rich transmembrane protein 2)
- NOG (noggin)
- CEP57 (centrosomal protein 57)
- CHRD (chordin)
- FGFRL1
- TBX2 (T-box transcription factor 2)

Genes annotated directly: involved in, IEA; IBA (5):
- FGFR4
- FGFR3
- FGFR2
- FGF19
- FGFR1

GO term: fibroblast growth factor receptor signaling pathway
The series of molecular signals generated as a consequence of a fibroblast growth factor receptor binding to one of its physiological ligands.
Identifier: GO:0008543
Synonyms: FGF receptor signaling pathway; FGF receptor signalling pathway; FGFR signaling pathway; fibroblast growth factor receptor signalling pathway
Parent terms: is a cell surface receptor protein tyrosine kinase signaling pathway; part of cellular response to fibroblast growth factor stimulus
Child terms with annotated genes: fibroblast growth factor receptor apoptotic signaling pathway (1)
